rno-miR-471-3p
Rattus norvegicus, miRDB v6.0

Method: targets predicted by MirTarget, scored from 50 to 100; a score above 80 is most likely real

Predicted targets, score 80 to 90 (44):
- Plag1 (PLAG1 zinc finger)
- Prpf18 (pre-mRNA processing factor 18)
- Ahsa2 (activator of HSP90 ATPase homolog 2)
- Ppm1d (protein phosphatase, Mg2+/Mn2+ dependent, 1D)
- Pip5k1a (phosphatidylinositol-4-phosphate 5-kinase, type 1, alpha)
- Cap1 (cyclase associated actin cytoskeleton regulatory protein 1)
- Ctu1 (cytosolic thiouridylase subunit 1)
- Prim2 (DNA primase subunit 2)
- Pomc (proopiomelanocortin)
- Adgre5 (adhesion G protein-coupled receptor E5)
- Ap3s1 (adaptor related protein complex 3 subunit sigma 1)
- Pbx1 (PBX homeobox 1)
- Myadm (myeloid-associated differentiation marker)
- Trpc1 (transient receptor potential cation channel, subfamily C, member 1)
- Klf4 (KLF transcription factor 4)
- Swt1 (SWT1 RNA endoribonuclease homolog)
- Fam120a (family with sequence similarity 120 member A)
- Slc35f1 (solute carrier family 35, member F1)
- Khdrbs3 (KH RNA binding domain containing, signal transduction associated 3)
- Wnt11 (Wnt family member 11)
- Scn4a (sodium voltage-gated channel alpha subunit 4)
- Cyp7a1 (cytochrome P450 family 7 subfamily A member 1)
- Mtf1 (metal-regulatory transcription factor 1)
- Grin2d (glutamate ionotropic receptor NMDA type subunit 2D)
- Il22ra2 (interleukin 22 receptor subunit alpha 2)
- Pja2 (praja ring finger ubiquitin ligase 2)
- Ap1ar (adaptor-related protein complex 1 associated regulatory protein)
- Unc13c (unc-13 homolog C)
- Prkca (protein kinase C, alpha)
- Stam (signal transducing adaptor molecule)
- Insyn2a (inhibitory synaptic factor 2A)
- Epm2aip1 (EPM2A interacting protein 1)
- Cdk13 (cyclin-dependent kinase 13)
- Osgin1 (oxidative stress induced growth inhibitor 1)
- Gpr174 (G protein-coupled receptor 174)
- Lrrn3 (leucine rich repeat neuronal 3)
- Ocln (occludin)
- Gata4 (GATA binding protein 4)
- Mzb1 (marginal zone B and B1 cell-specific protein)
- Klf11 (KLF transcription factor 11)
- Rnf20 (ring finger protein 20)
- Aqp4 (aquaporin 4)
- Aff4 (ALF transcription elongation factor 4)
- Sec24c (SEC24 homolog C, COPII component)

Predicted targets, score 90 to 100 (14):
- Arfip2 (ARF interacting protein 2)
- Brpf1 (bromodomain and PHD finger containing, 1)
- Camsap2 (calmodulin regulated spectrin-associated protein family, member 2)
- Cbx3 (chromobox 3)
- Il13ra1 (interleukin 13 receptor subunit alpha 1)
- Kcnh1 (potassium voltage-gated channel subfamily H member 1)
- Lhx6 (LIM homeobox 6)
- Nedd4 (NEDD4 E3 ubiquitin protein ligase)
- Neurod4 (neuronal differentiation 4)
- P22k15 (cystatin related protein 2)
- Rab14 (RAB14, member RAS oncogene family)
- Rsad2 (radical S-adenosyl methionine domain containing 2)
- Snx27 (sorting nexin 27)
- Stk36 (serine/threonine kinase 36)
